Disease: congenital myasthenic syndrome 1A
Species: Homo sapiens
Database: Alliance of Genome Resources disease annotations
Description: A congenital myasthenic syndrome characterized by predominantly autosomal dominant inheritance of defects in postsynaptic neuromuscular junctions and early-onset progressive muscle weakness that has material basis in mutation in the CHRNA1 gene on chromosome 2q.
Identifier: DOID:0110663
Synonyms: CMS1A; congenital myasthenic syndrome 1A, slow-channel; congenital myasthenic syndrome, postsynaptic slow-channel
Parent terms: is a autosomal dominant disease; is a congenital myasthenic syndrome
Evidence codes: IAGP association of genotype and phenotype; IMP mutant phenotype

Associated genes (2):
- CAST (calpastatin): implicated, IMP PMID:17853947
- CHRNA1 (cholinergic receptor nicotinic alpha 1 subunit): implicated, IAGP
